autosomal dominant Robinow syndrome 1
Mus musculus, Alliance of Genome Resources disease annotations

A Robinow syndrome characterized by autosomal dominant inheritance of dysmorphic features resembling a fetal face, mesomelic limb shortening, hypoplastic external genitalia in males, and renal and vertebral anomalies that has material basis in heterozygous mutation in the WNT5A gene on chromosome 3p.

Identifier: DOID:0060766
Synonyms: DRS1; WNT5A-related condition
Parent terms: is a autosomal dominant disease; is a Robinow syndrome
Evidence codes: IEA electronic annotation

Associated genes (1):
- Wnt5a (WNT family member 5A): implicated via orthology, IEA based on WNT5A (Hsa)
